tRNA modification
Pseudomonas aeruginosa PAO1, Gene Ontology annotations

The covalent alteration of one or more nucleotides within a tRNA molecule to produce a tRNA molecule with a sequence that differs from that coded genetically.

Identifier: GO:0006400
Parent terms: is a tRNA processing; is a RNA modification
Child terms with annotated genes: tRNA wobble base modification (23); tRNA dihydrouridine synthesis (3); tRNA threonylcarbamoyladenosine modification (4); charged-tRNA amino acid modification (2); tRNA methylation (9); tRNA pseudouridine synthesis (3); tRNA thio-modification (8); tRNA methylthiolation (1); cyclic threonylcarbamoyladenosine biosynthetic process (1); tRNA seleno-modification (1)
Aspect: biological process
Evidence codes: IBA biological aspect of ancestor; IEA electronic annotation

Genes annotated directly (2):
- miaA (tRNA delta(2)-isopentenylpyrophosphate transferase): involved in, IBA
- truB (tRNA pseudouridine synthase B): involved in, IBA

Genes annotated directly: involved in, IEA (18):
PA0858, PA2806, PA3980, PA4950, PA3638, trmB, PA5567, trmD, PA4790, PA1424, PA0774, PA4724, queA, PA0916, trmU, PA3606, tgt, PA1790

Further genes annotated to more specific terms (34):
- PA0976 (7-cyano-7-deazaguanine synthase)
- PA5440 (peptidase)
- PA3129 (tRNA-dihydrouridine synthase C)
- PA3685 (hypothetical protein)
- PA2605 (sulfurtransferase TusD)
- truA (tRNA pseudouridine synthase A)
- PA1164 (hypothetical protein)
- PA3817 (methyltransferase)
- PA2608 (hypothetical protein)
- gidA (tRNA uridine 5-carboxymethylaminomethyl modification protein GidA)
- gcp (tRNA N6-adenosine threonylcarbamoyltransferase)
- thiI (thiamine biosynthesis protein ThiI)
- fmt (methionyl-tRNA formyltransferase)
- PA4852 (hypothetical protein)
- selA (selenocysteine synthase)
- PA0344 (hypothetical protein)
- PA2666 (6-carboxytetrahydropterin synthase QueD)
- PA3806 (23S rRNA (adenine(2503)-C(2))-methyltransferase RlmN)
- PA1643 (tRNA 2-selenouridine synthase)
- PA1192 (tRNA 2-thiocytidine biosynthesis protein TtcA)
- PA0022 (threonylcarbamoyl-AMP synthase)
- PA5127 (rRNA methylase)
- trmA (tRNA (uracil-5-)-methyltransferase)
- PA4948 (hypothetical protein)
- PA0775 (tRNA (cmo5U34)-methyltransferase)
- PA1564 (sulfurtransferase TusA)
- PA2795 (tRNA-dihydrouridine synthase A)
- PA3456 (tRNA 5-methylaminomethyl-2-thiouridine biosynthesis bifunctional protein MnmC)
- PA2607 (hypothetical protein)
- selD (selenide, water dikinase)
- PA2606 (sulfur relay protein TusC)
- PA3767 (hypothetical protein)
- PA0975 (radical activating enzyme)
- PA3626 (tRNA pseudouridine synthase D)
